# tRNA-uridine aminocarboxypropyltransferase activity

Organism: Homo sapiens
Source: Gene Ontology annotations
Aspect: molecular function
Evidence codes: IBA biological aspect of ancestor; IDA direct assay; IEA electronic annotation

Catalysis of the reaction: a uridine in tRNA + S-adenosyl-L-methionine = a 3-[(3S)-3-amino-3-carboxypropyl]uridine in tRNA + S-methyl-5'-thioadenosine + H+.

Genes annotated directly (2):
- DTWD1 (DTW motif tRNA-uridine aminocarboxypropyltransferase 1): enables, IDA PMID:31804502; IEA; IBA
- DTWD2 (DTW motif tRNA-uridine aminocarboxypropyltransferase 2): enables, IDA PMID:31804502; IDA (part of tRNA modification; part of glycoRNA biosynthetic process) PMID:39173631; IEA

Identifier: GO:0016432
Parent terms: is a transferase activity, transferring alkyl or aryl (other than methyl) groups; is a catalytic activity, acting on a tRNA
